LBX2 (ladybird homeobox 2)
Homo sapiens, ChEA3 tissue library, innate immunity

Content: genes co-expressed with the factor in samples of this tissue

Co-expressed genes (300):
RP11-567M21.3 ENPP7P8 RPS7P7 IGHJ4 RP11-673D15.7 DAOA PSMF1 AC098614.2 RP11-369K16.1 AC009961.5 ZNF962P GINS3 LMAN1L IGKV4-1 RP11-58K22.2 RP4-535B20.2 RAD1P2 RP1-207H1.2 ELOCP20 RP11-1360M22.2 RP5-828K20.1 AC104978.1 ADAM6 ENPP7P6 RP11-810K23.6
RP11-93O14.1 ELOCP28 TCEA1P4 MTCO2P33 ATP5MGP3 RPL21P106 SAMD11P1 TNPO1P3 RPS26P47 TNPO1P2 RP11-468E2.6 RP11-950K24.2 TRAF6P1 SEL1L2 ILDR1 GRAP2 RPL18AP15 IL3 RP11-6L6.2 ZNF488 PIN4P1 MEIKIN CTD-2124B8.2 UBA52P5 MLYCD
RPS16P5 AP002884.2 GAPDHP42 CTC-421K24.1 IGHJ2 TRIM60 RP11-216N14.7 ZNF355P NTAN1P2 ZNF683 RP11-894J14.5 RP11-3D23.1 ZNF136 RP11-646I6.3 NAIF1 TSSK6 SLC7A13 PEX11G RP11-355O1.7 RP11-643G16.4 CBLN4 ACSM3 H4C16 DNAH8 LECT2
YAE1 RPS11P7 CENPCP1 CGA ENPP6 FANCC KIAA0825 CHMP1B2P CYBC1 RPS18P9 CTD-2583A14.11 CCT8P1 NOX4 PSORS1C1 PEX3 OR7A17 ABHD6 PPP1R2P1 RP11-466F5.6 CCNP FOXI3 IGHV4-34 KASH5 CDAN1 ZPBP2
MUC15 GLIPR1L1 CATSPER2P1 ZBTB8OSP2 RP11-123C21.2 AC026248.1 RP11-553N16.1 RPS10P14 RPL5P5 IGKJ2 C8orf44 METTL21EP RP11-492D6.3 GMPPA SRP54-AS1 AC073072.1 EEF1DP2 GGT7 ERN2 OR13I1P CCDC38 RP11-1109M24.14 RP11-244J10.1 CTD-2547L16.3 EEF1DP1
MTND1P10 ALOX12 RP11-244E17.1 CD72 WDR53 OAZ3 PABPC1P3 SLC35F4 DGLUCY CHRNA10 AC241585.1 PRKXP1 MYOM3 GORASP1 NRIP2 AOC4P STOML1 BORCS8 ZNF341 EIF5AP2 AMY2B BLK LIAS C16orf95 C2CD4A
HPS1 EIF2B2 C1orf159 RGSL1 C2orf42 RP11-118H4.1 IRF9 HLA-E CIAO3 TRMT2A RBM23 PIWIL1 C4orf17 ZNF408 C6orf163 DIPK2B DEF6 SETP10 DUSP18 CYP3A43 HMGCL TSTD3P MAGEA10 RP11-61D1.3 RPL9P3
ABCD2 RP11-386I23.1 NAPSA GSTZ1 LPIN3 LDHAL6CP SLC68A1 TRIM61 AL022067.1 STKLD1 ZNF566 LAX1 HSPE1P27 LTO1 HCG27 CLP1 AC004381.8 C11orf65 MKRN2OS RPL23AP37 FCRL5 GLRA1 HNRNPCP4 RP11-822E23.6 WBP2NL
CYP27C1 NEK10 CCDC32 MRGPRX3 OR1AB1P ZNF812P PUF60 ZNF271P TLL2 RAD9B C12orf60 CSK ARHGAP42P5 WARS2 DELE1 ATG5 SHISA5 AC016712.1 BTBD7P1 FDPSP8 RHOXF2 CNGA1 FBXO4 BRD9 SRPK3
SHISAL2A C10orf143 TRMO RPP25L NCR3 DTX1 GLYATL1P2 SOWAHD RNF222 NAGK ZBTB24 MFSD2B PLEKHS1 SLC8B1 NUP54 DMRT1 ZYG11A FHIP2B BTF3L4P2 BICDL2 TBX21 RP11-627K11.1 ACSM1 CENPC PTCD2
RP11-452D2.2 C6orf47 ANXA7 AAR2 LDLRAD1 SCTR SHLD1 NUDT22 RP11-302B13.5 SYNE4 ASZ1 RP1-199J3.5 ZDHHC23 RPS2P45 BRF2 PIGO AP006285.1 AP006285.2 TMUB2 LPAL2 ARHGEF38 ZNF282 SLC22A11 KXD1 CFAP100
PLIN1 NOX5 ZNF695 MFSD11 PCNAP3 GLYATL1 CRYBA1 AL355480.1 PYGM CDYL2 CTD-3018O17.5 RP11-156G14.6 OR1E1 RP11-10F11.3 OR4C9P AC093166.2 PABPC1P8 PABPC1P9 CTD-2350C19.5 CTC-352P4.1 UBTFL5 IGHV3-20 RP11-241F15.1 RP11-1217F2.22 PABPC1P6
